# GO0031252 cell leading edge

Organism: Homo sapiens
Source: miEAA, miRWalk GO mature

microRNAs (62):
hsa-miR-149-5p, hsa-miR-32-5p, hsa-miR-100-5p, hsa-miR-9-5p, hsa-miR-181a-5p, hsa-miR-615-3p, hsa-miR-92a-3p, hsa-miR-17-3p, hsa-miR-26a-5p, hsa-miR-30a-5p, hsa-miR-378a-3p, hsa-miR-433-3p, hsa-miR-324-3p, hsa-let-7f-5p, hsa-miR-296-5p, hsa-miR-218-5p, hsa-miR-505-5p, hsa-let-7c-5p, hsa-miR-340-3p, hsa-let-7b-5p, hsa-miR-93-3p, hsa-miR-423-5p, hsa-miR-17-5p, hsa-miR-1296-5p, hsa-miR-1-3p,
hsa-miR-192-5p, hsa-miR-877-3p, hsa-miR-455-3p, hsa-miR-1301-3p, hsa-miR-155-5p, hsa-miR-204-5p, hsa-miR-186-5p, hsa-miR-130b-5p, hsa-miR-124-3p, hsa-miR-20a-5p, hsa-miR-26b-5p, hsa-miR-27b-3p, hsa-miR-146a-5p, hsa-miR-224-5p, hsa-miR-21-5p, hsa-miR-25-3p, hsa-miR-16-5p, hsa-miR-98-5p, hsa-miR-27a-3p, hsa-miR-138-5p, hsa-miR-93-5p, hsa-miR-101-3p, hsa-miR-30c-5p, hsa-miR-320b, hsa-miR-335-5p,
hsa-miR-361-5p, hsa-miR-1229-3p, hsa-miR-18a-5p, hsa-miR-766-3p, hsa-miR-193b-3p, hsa-miR-484, hsa-miR-375-3p, hsa-miR-361-3p, hsa-miR-3605-3p, hsa-miR-150-5p, hsa-miR-331-3p, hsa-miR-215-5p
